# hsa-miR-140-5p

Organism: Homo sapiens
Source: ENCORI (starBase), predicted sites supported by Argonaute CLIP-seq

Targets (1097):
SORT1 BCL2L11 PLEKHH1 CDK8 NFYA LRRTM2 DFFA SLC2A4RG RAD54L2 DDA1 PDE8A STAG2 TP53I11 USP6NL FOXN2 CLCN6 SNCB RELL1 DRAM2 NPC1 TRUB1 CREB3L1 ACACA COX4I1 CNR1
SETDB1 IER5 JAM3 HS2ST1 ABCD3 EXOC7 CRAMP1 ZNF512B ZNF148 RMDN3 FZD6 SLC6A1 PARD6B C4orf46 PDK1 POLR3G CLMP MYO10 FDX1 AL031708.1 MTUS1 SLC25A23 ZNF493 EDC3 GNL3L
SACM1L ZNF346 MFN2 EZH1 GTF3C1 ZHX1 RBBP4 AHR FAM53B TXNRD1 ADGRG1 DYNC1LI2 TMEM177 MTCL2 ZC3HAV1 MMS22L YWHAQ CLDND1 FNBP1L CD93 TCF4 SNX12 SNX2 ZMYND8 UQCRB
RBM33 ARFGEF2 TXLNA PDE5A OSTM1 MCM4 TMED10 ZNF460 CHMP4B SIGMAR1 HNRNPA2B1 CCDC85C FEN1 ARHGEF12 ALB BCAP29 NME4 DYSF RABGEF1 SRCAP CEBPD SERF2 ADCY7 AP2B1 MTR
MRPS18C ELMOD1 ABI2 ZCCHC24 AC027644.4 DPYSL2 MINPP1 RNPS1 KMT2C DCAF10 FSTL3 TRIO CDC6 LCOR USP34 BBC3 IGF2BP1 CELF1 DDX3Y FAM217B PSD3 PPARA ARK2N NUCKS1 KIAA0040
CALU HMBOX1 ZNF430 MIGA1 SKP1 SRGAP1 R3HDM1 MEX3C TNFAIP2 BTF3L4 PCDH1 GPATCH8 PABIR2 PRCC CPSF6 TPM3 PANX1 RFX7 PPP1R16B PHF6 TBK1 SLC16A1 SLC71A1 CPSF2 SLC16A6
ICOSLG SIX1 AFF1 SLC25A1 CCNB1 SEL1L PDZD8 WNK1 NDST1 SLC6A11 DDX17 RFTN1 SMARCC1 NUDT16 SLC6A6 NT5E TAX1BP3 CDK1 TMEM59 ADAM9 TSC22D2 RAB3IP CHP1 MRPS16 SMC1A
ZBTB45 DEDD CD274 ZBTB33 IL27RA COL5A1 TTC3 IPO9 RPL31 API5 FKBP4 SLC7A1 WNT5A CCNYL1 RPS17 ZNF230 MBNL1 MAPRE2 EEIG2 ZNF142 PPP1R9A TMEM218 E2F6 SART3 TNKS
ANK2 PLXND1 MMGT1 YARS1 SLC6A17 IREB2 REV3L NCEH1 MRPS10 USP22 ANKRD17 MAP1B ETNK1 MAEA ZNF805 G3BP1 RNF38 CREB5 ANGPTL4 SIAH2 SDHAF2 DMWD STC1 UBE2V1 RTL8B
CAMK1 ZNF566 PANK3 SLC4A4 MYOF DAG1 CFLAR GNPNAT1 BAG5 ST3GAL2 PPTC7 ACTR8 MYH9 HDAC7 CD2AP SMARCC2 HP1BP3 EXOC5 BIRC6 UTRN NRP1 EXTL3 APOOL WEE1 CLOCK
NR1H2 GNG12 POU3F2 PLLP IFIT2 TBC1D9 WSB1 NFIX CLPTM1 MAU2 MED22 SMC4 PPP1R12A ECHDC3 SETX SHROOM4 SRP14 TSR1 HYCC1 ADCY6 IGF1R ACVR1C FAM53C DNAJC18 OTUD7B
BMP2 STRN3 TGOLN2 IGFBP3 CAPZA2 TMX1 POGLUT3 BMP6 ATP11B CEP44 NFAT5 XPO4 ATG14 RPAP3 DBNL FBN1 MIER3 LIFR RRM2 GTPBP2 NCKAP1 KIFC2 TM7SF3 F2RL1 RFWD3
REXO1 MTPN NDRG1 ZBED6 FBXO46 ZNF567 LMNB1 NT5C2 NCOA1 AK2 BTBD1 TXNL1 RNF125 KCTD12 SOX4 RTL8A FBXO21 ABLIM1 AKT3 WDTC1 PRKACB EHD2 MMD TIPARP ILK
SEC22C YIPF5 SNURF MSN ATP6V1E1 FBXO17 STOM RBSN SQSTM1 PLK3 HTD2 COPB2 USP47 CDK2AP1 STC2 GET1 BASP1 MTMR4 CGA ARL8B PRDM1 COL4A2 MIEF1 DCTN6 CCNJ
NEK8 CPSF7 CD46 SHB PPP2R1B SELENOF TXNDC5 AGFG1 ICMT YES1 SVIL PRPF4 RAD51AP1 UBE4A MDM2 CRKL EIF1AD SP1 SPCS3 CENPN MAF WDFY3 MZT1 UBR4 PSKH1
CBR4 BAP1 CDC20 RBM47 MED13L C14orf119 SLC44A2 RAD23B C6orf89 RIMKLB SFXN1 YY1AP1 MLLT10 ZMIZ1 PRR14L CDYL2 ZC3H11A PTAR1 FAM91A1 MAN1A2 FNIP1 ZNF682 MTRR ZFAND5 ZBTB47
HSDL1 ADGRE5 ANKRD10 SLC4A7 RFFL ABRAXAS1 HAND1 SLC22A17 RAC2 NAV1 VEZF1 FYCO1 RNF43 LCORL EVI5 BCL2L1 E2F3 TBC1D20 CAND1 SEMA6D KLF9 RANGAP1 SLC6A8 NCSTN HLTF
SLMAP MPV17L2 SOCS5 DNPH1 MPZL1 SLC25A44 MEX3B PLAGL2 PEDS1-UBE2V1 SMIM3 FADS1 PPP2CA AQP1 AURKA HELLS LMBR1 HIC2 ZNF282 FMNL3 HDAC4 KIF11 ZNF264 FKBP1A FAS AC118553.2
BCL2L2-PABPN1 PPP4R1 PITHD1 HDGFL3 CUL3 POGK CDH5 ZDHHC7 GPX8 B3GLCT DLGAP1 DDR2 CBL ZNF704 GINS1 KIAA0930 GSK3B SMCR8 STK4 YOD1 ROR1 MBTPS2 NR1D2 DCP1A TNPO2
HADHB TMEM64 FBXO45 SPRED1 CERCAM BRD1 PRR11 SPAG1 USP31 PTPRA ITSN1 PRRG1 SBF2 EXOC8 MALT1 SLC6A15 SEPTIN2 UBA52 ARSK IDI1 PKN2 TPRG1L WDFY1 BCL2L2 OSBPL8
ABCF3 CACUL1 LRRC17 CEP55 IQGAP3 AMMECR1L UBXN7 ST3GAL1 LARP1 SOAT1 TCERG1 TMEM259 LYSMD3 TSPAN12 TMBIM6 CD151 SLC7A2 CHD8 DBT ABCA1 DPY19L4 PLAU SNAP23 BET1 CGGBP1
PAQR3 SPIN1 PKIA BCL9 KIF1B PDE7A GRWD1 RAN PTBP3 PSEN1 WDR76 GM2A AC004687.2 TMEM256-PLSCR3 PROX1 SEMA5A SLC6A9 TENT5A RAB11FIP1 SNN ZNF35 SELENOI AQP4 OLR1 ZBTB20
ABCE1 CAVIN2 NSD2 LIMS1 TEK ERLIN1 HIGD2A TMEM167A TEAD1 ZNF664 RAP2B PURB GLRX5 MCU RBM15B SMURF1 RPL28 EPB41L2 PREP RCC2 FMR1 TSLIG3B HIP1 CTCF ARIH1
MYCBP LONRF1 SH3PXD2A RPL39 KRAS AC106886.5 GATAD1 DEPP1 ZNF827 KPNA1 GPR180 AP003108.2 ZNF770 ZNF714 CDC25A EEA1 SERBP1 SRL GNAQ SUGP2 MED13 NRBP2 ATP11C CHST3 ZNF562
ULK2 CTDSP1 ZFYVE26 ADAM10 CDV3 NLK TNRC6B CMTM6 KLHL5 TBC1D5 PLEKHB1 LDHA CEBPG ZFHX2 CHRM3 GLUL EMCN KIF5C ZBTB7A CYB561D1 HDAC3 PLEKHB2 CMTM4 PBRM1 TTN
PODXL CASP9 RHOU CASP3 CAMTA2 ATXN2L UNC119B CANX PPP1CC TFCP2 REST LBH DYNLT3 JADE1 NFE2L2 DMD TAOK1 MYCBP2 JAK1 MAPK1 ACP1 NDUFA2 UBE2J1 ECHDC1 CSDE1
OGA HSPA13 ADAR LAMC1 ELOVL5 SEPTIN11 FSTL1 FOXRED2 CMIP TSPAN13 SERINC3 BAG4 SCARB2 OPA3 IGSF3 BLOC1S6 CDK17 GUF1 TFPI RAB22A THUMPD3 FUBP1 RNF10 NPLOC4 RAD21
PAFAH1B2 SZRD1 PPARGC1B ZNF587 EIF1AX PPM1D WDR48 CCDC6 CBLL1 ZFP36L2 GABPB2 SAP30BP FRMD6 NEDD4 ANP32E MRPS26 ANKRD34A SERPING1 DACT3 PAQR5 RAB11FIP2 COG3 PPP2R3A GYS1 KATNBL1
HEATR5B NFATC2IP TP53INP1 LAMP2 CREBL2 PTP4A2 GABARAPL1 SNPH MRPL4 DYRK1A FXR1 RPP14 FECH SYNJ1 CELF3 ATN1 SLC9A1 ARID3A RPL27A ENSA RFC5 USP24 DPY19L1 DCAF8 PYGB
IPO5 RCOR1 NECTIN3 DUS4L-BCAP29 CASP2 TULP4 SYVN1 DTNA RAP1B HMGN1 MOB1A NID1 HEG1 TWSG1 TRIM24 FAM8A1 VEGFA ARID1A SNRPN TGIF2 LEPROT GALNT16 FADD ANKRD52 PDPR
ABCC2 TOGARAM1 CYFIP2 SPRY4 PFN2 ASH1L NEK6 ZNF800 ZKSCAN5 UBE2W SLC7A5 SS18 ADARB1 C6orf62 WDR4 ENTPD1 SCRN1 CCNF FOXN3 ATP2B4 WLS CLCN5 GBP1 SLC38A1 MYBL1
FLRT3 DNAJB4 ECT2 ARL6IP1 CCP110 SMYD4 GPRC5B TAL1 CDC42EP3 LUZP1 FRAT2 G3BP2 CD44 CXCL5 DCUN1D4 ADGRL4 PPP6R3 CD276 ZNF652 PRKCA CLIC4 TAX1BP1 FBXL5 BLOC1S5-TXNDC5 DPYSL5
RABIF FMNL2 SETD6 PLOD1 SCD RAB11A SPTY2D1 PPM1K MOB3A UBXN4 RALA SNX11 AFTPH DCBLD2 BCL2 TBL1X TFRC TMEM35B SRSF7 PRP4K DDX21 MAPK14 CEMIP RAB6A TACC1
GATA3 TAGLN2 ITPKB BCAT1 ATOSA ZYG11B PAX9 EHD1 RHOA ZNF12 CREB1 SLC35A4 STYX USP42 ALDH3A2 SH3GL2 ZNF614 CASC3 THAP12 CALCRL ALG10B NAA25 WASF1 PSMC4 CTDSPL
SLC39A14 CDK16 LIN28B C1R IGFBP5 AC114490.1 KIAA1143 SBDS RBFOX2 ZNF557 TCF12 ERBIN CSGALNACT1 GREM1 HMGXB4 ZKSCAN1 HMOX1 RRM2B GIT2 PNPLA2 VLDLR CTPS2 ZBTB26 DCTN2 PALM2AKAP2
KDM5A TJP1 UBQLN1 MYO6 PCSK6 SIRPA RBM23 RPL23A CAPZB TENT4A DHCR24 CNOT8 DDHD2 FAF2 FGF2 ERGIC1 AREL1 PPP1CB GABRB3 TMEM50B CSRNP1 GOLGB1 SH2B3 TSPAN14 KCNAB1
TMEM123 FIGNL1 TTYH3 MMS19 ANKFY1 PGAP2 PEAK1 MYH10 DSTYK GGA2 SDC4 NAA20 CEP170 AUTS2 INHBA ZRANB2 PPP4R2 KDM6A MEGF9 CDK6 NOM1 CCNE2 ADGRL2 SIAH1 EXTL2
SNX29 DAAM1 SGPL1 TPD52L1 NUFIP2 EEIG1 GFOD1 LHFPL2 RABGAP1 NRIP1 ARHGAP17 NTN4 PLSCR3 CAMSAP1 ANKRD50 RAF1 ABHD17B RAPH1 GPR161 NUDCD3 RFK TPM1 TSPAN1 RAB35 STAU1
DNM2 PPP1R3B CDIP1 DEPDC1B HOXD11 PIGM SLC37A4 CAV2 GADD45B GTF2A1 AKAP11 BRWD1 HOXA10 TYW5 MRTO4 KLHL21 NTRK2 ATP6V0E1 PARS2 COG5 ZFYVE16 KBTBD2 SURF4 RPL23 UBE2Q1
RETREG2 FOXJ3 PRELID3B FBLIM1 SLC38A2 RIMOC1 RAB10 PIN1 GALNT13 CAPN1 CCNC VTI1B FBN2 LPP FBXO41 UHMK1 AARS1 IPO7 BLTP1 LPGAT1 AJUBA TRIM65 PDIK1L PTTG1IP TGFBR1
TANC2 CELF2 STAT3 WWOX MCAM RABGAP1L SLC39A9 PKNOX1 CCT2 SHROOM3 GUCD1 GBF1 ELAVL1 PEG10 NUAK1 PTGIS EIF2AK2 TBC1D12 ZNF140 CHMP3 RNF19A RBM38 PXN MRPL43 DDX3X
MAPKBP1 PLXNA1 SPOCK2 LDLR HNRNPH3 NDRG3 NTMT1 STEAP2 ACADM SH3D19 NIN HSD17B12 EIF4G2 RAB29 NFIB METTL8 BMP2K ABHD6 CAMSAP2 LIMK2 RNF122 DNMT1 HAGHL PEA15 TSPO
RIC1 UNC13A MAP3K5 ATP2C1 CCDC186 ITGB1 IKBIP MAL2 DUSP16 CDIN1 NCOA3 TBCA MBOAT2 B4GALT1 MTMR3 SMAD3 DHX33 RGMB YWHAG STIM1 PPP1R12B SS18L1 LSM11 EXPH5 RBM14
MYADM TBC1D22B PLEKHG3 SBF1 MTRFR ZKSCAN4 UBR5 TAF9B PPP4C C1RL TSHZ1 EFNA1 CTSB HMGA2 NCOA5 ZCCHC2 RNMT MAGI1 EFHD2 PRPS2 CARD8 ZNF207
